# PMC4748538-12864 2016 2423 MOESM5 ESM.xlsx-Add F 4E Comp Down-Reg genes-Unnamed 1

Organism: Homo sapiens
Source: Enrichr library Rummagene signatures
Set type: gene sets mined from supplementary tables of open-access papers
Resource: https://rummagene.com/

Labelled down (39):
ADD3, ARG2, BACH1, BDH1, BTBD3, C7, CPAP, CSRNP1, F2R, F2RL1, FAM234B, GCHFR, HERC6, HIVEP3, HMGXB4, ITSN1, LIG3, LMTK2, LPCAT4, MID1, NDRG4, NXPE2, NXPE4, PDP2, RASEF,
RPRD2, SH3BP5, SLC2A1, SLC35D2, SLC5A1, SPTLC3, STARD13, STAT5A, STAT5B, STEAP3, TIPARP, TRIM46, USP54, ZNF185

Study: PMC4748538
